Disease: mucopolysaccharidosis type IIIC
Species: Rattus norvegicus
Database: Alliance of Genome Resources disease annotations
Description: A mucopolysaccharidosis III that has material basis in homozygous or compound heterozygous mutation in the HGSNAT gene on chromosome 8p11.2-p11.1.
Identifier: DOID:0111393
Synonyms: Acetyl-CoA alpha-glucosaminide acetyltransferase deficiency; heparan-alpha-glucosaminide N-acetyltransferase deficiency; HGSNAT deficiency; MPS 3 C; MPS3C; MPS III C
Parent terms: is a autosomal recessive disease; is a mucopolysaccharidosis III
Evidence codes: IEA electronic annotation

Associated genes (1):
- Hgsnat (heparan-alpha-glucosaminide N-acetyltransferase): implicated via orthology, IEA based on HGSNAT (Hsa), Hgsnat (Dme), Hgsnat (Mmu)
